increased pigmentation in the head
Xenopus laevis, Xenbase phenotype annotations

Increased or increasing of pigmentation of head.

Identifier: XPO:0103707
Synonyms: head hyperpigmentation; increasing of pigment in the head

Genes whose perturbation gives this phenotype (10):
- aldh1a2.L (aldehyde dehydrogenase 1 family member A2 L homeolog): morpholino injection PMID:22405964
- bmpr1b.L (bone morphogenetic protein receptor type 1B L homeolog): morpholino injection PMID:26780949
- aldh1a2.S (aldehyde dehydrogenase 1 family member A2 S homeolog): morpholino injection PMID:22405964
- atp6v0c.L (ATPase, H+ transporting, lysosomal 16kDa, V0 subunit c L homeolog): mRNA injection PMID:21761475
- bmpr1b.S (bone morphogenetic protein receptor type 1B S homeolog): morpholino injection PMID:26780949
- atp6v0c.S (ATPase, H+ transporting, lysosomal 16kDa, V0 subunit c S homeolog): mRNA injection PMID:21761475
- ssbp2.S (single-stranded DNA binding protein 2 S homeolog): morpholino injection PMID:37794075
- nog4.S (noggin 4 S homeolog): mRNA injection PMID:26973133
- nog4.L (noggin 4 L homeolog): mRNA injection PMID:26973133
- ssbp2.L (single-stranded DNA binding protein 2 L homeolog): morpholino injection PMID:37794075
